RUSC2 (Homo sapiens): relations recorded in curated interaction databases

RUSC2 interacts with ATG16L1 (BioGRID) [PMID 37689310]; ATG9A (BioGRID) [PMID 34432492]; CDKN1A (IntAct/BioGRID) [PMID 26496610]; CEP135 (BioGRID) [PMID 34079125]; CUL4B (BioGRID) [PMID 30945288]; DLST (IntAct/BioGRID/HPRD) [PMID 16169070]; EGFR (IntAct/BioGRID) [PMID 20029029, 31980649]; FXR1 (IntAct/BioGRID) [PMID 21653829]; GIT2 (BioGRID) [PMID 21988832]; GOLGA2 (BIND/IntAct/BioGRID/HPRD) [PMID 15796781]; KHDRBS1 (BioGRID) [PMID 22745667]; KIF5B (BioGRID) [PMID 34432492]; KIFAP3 (IntAct/BioGRID) [PMID 26496610]; KLC1 (BioGRID) [PMID 34432492]; KLC2 (BioGRID) [PMID 34432492]; KPNB1 (IntAct/BioGRID) [PMID 26496610]; MAGEC1 (IntAct/BioGRID/HPRD) [PMID 17137291]; MEX3B (BioGRID) [PMID 29395067]; MSH6 (IntAct/BioGRID) [PMID 26496610]; NCL (IntAct/BioGRID) [PMID 30021884]; NFE2L1 (IntAct/BioGRID) [PMID 26496610]; PPP1CC (BioGRID) [PMID 30344098]; RAB1A (IntAct/BioGRID) [PMID 15796781]; RAB1B (BIND/IntAct/HPRD) [PMID 15796781]; SFN (IntAct/BioGRID) [PMID 36931259].
RUSC2 interacts with SRPRA (IntAct/HPRD) [PMID 16169070]; TRIM25 (BioGRID) [PMID 29117863]; WDR47 (BioGRID) [PMID 34432492]; WEE1 (IntAct/BioGRID) [PMID 26496610]; XPO1 (BioGRID) [PMID 26673895]; YWHAB (IntAct/BioGRID) [PMID 36931259]; YWHAE (IntAct/BioGRID) [PMID 36931259]; YWHAG (IntAct/BioGRID) [PMID 36931259]; YWHAH (IntAct/BioGRID) [PMID 26496610, 36931259]; YWHAQ (IntAct/BioGRID) [PMID 36931259]; YWHAZ (BioGRID) [PMID 36931259].